# galactosylceramide biosynthetic process

Organism: Rattus norvegicus
Source: Gene Ontology annotations
Aspect: biological process
Evidence codes: IBA biological aspect of ancestor; IDA direct assay; IEA electronic annotation; IMP mutant phenotype; ISO sequence orthology; ISS sequence or structural similarity

The chemical reactions and pathways resulting in the formation of galactosylceramides, any composed of a ceramide backbone covalently linked to a galactose. The galactose can be sulfated or further elongated with one more monosaccharide often a sialic acid.

Genes annotated directly (3):
- Fa2h (fatty acid 2-hydroxylase): involved in, IMP PMID:17901466; ISS; IEA; ISO
- Ugt8 (UDP glycosyltransferase 8): involved in, IDA PMID:8713090; IBA; IEA
- Gal3st1 (galactose-3-O-sulfotransferase 1): acts upstream of or within, ISO | involved in, IBA

Identifier: GO:0006682
Synonyms: gala-series glycosphingolipid biosynthesis; galactosylceramide anabolism; galactosylceramide biosynthesis; galactosylceramide formation; galactosylceramide synthesis
Parent terms: is a galactosylceramide metabolic process; is a glycosphingolipid biosynthetic process; is a galactolipid biosynthetic process; is a ceramide biosynthetic process
